Organism: Homo sapiens
Source: miEAA, miRTarBase mature

microRNAs (11):
hsa-miR-106b-5p, hsa-miR-17-5p, hsa-miR-19a-3p, hsa-miR-19b-3p, hsa-miR-20a-5p, hsa-miR-20b-5p, hsa-miR-26b-5p, hsa-miR-335-5p, hsa-miR-519d-3p, hsa-miR-93-5p, hsa-miR-98-5p

microRNA set: RAPGEF4
